# positive regulation of growth factor dependent skeletal muscle satellite cell proliferation

Organism: Homo sapiens
Source: Gene Ontology annotations
Aspect: biological process
Evidence codes: IEA electronic annotation

Any process that activates or increases the frequency, rate or extent of satellite cell proliferation; dependent on specific growth factor activity such as fibroblast growth factors and transforming growth factor beta.

Genes annotated directly (2):
- JAK2 (Janus kinase 2): involved in, IEA
- STAT3 (signal transducer and activator of transcription 3): involved in, IEA

Identifier: GO:1902728
Parent terms: is a positive regulation of skeletal muscle satellite cell proliferation
